Phenotype: Atypical scarring of skin
Species: Homo sapiens
Database: Human Phenotype Ontology gene annotations
Description: Atypically scarred skin .
Identifier: HP:0000987
Synonyms: Atypical scarring
Parent terms: is a Localized skin lesion; is a Scarring
Child terms with annotated genes: Atrophic scars (38); Scarring alopecia of scalp (29); Keloids (13); Atrophodermia vermiculata (1)

Genes with this phenotype in their diseases (28):
- AEBP1 (AE binding protein 1): Ehlers-Danlos syndrome, classic-like, 2 (OMIM:618000, 2/2)
- ATP7A (ATPase copper transporting alpha): Occipital horn syndrome (ORPHA:198, frequent); Menkes disease (ORPHA:565, frequent)
- B4GALT7 (beta-1,4-galactosyltransferase 7): B4GALT7-related spondylodysplastic Ehlers-Danlos syndrome (ORPHA:75496, frequent)
- C1S (complement C1s): Ehlers-Danlos syndrome, periodontal type 2 (OMIM:617174, 29/55)
- COL17A1 (collagen type XVII alpha 1 chain): Localized junctional epidermolysis bullosa (ORPHA:251393, very rare)
- COL3A1 (collagen type III alpha 1 chain): polymicrogyria with or without vascular-type Ehlers-Danlos syndrome (OMIM:618343, 1/1)
- COL7A1 (collagen type VII alpha 1 chain): Autosomal dominant generalized dystrophic epidermolysis bullosa (ORPHA:231568, very frequent); Autosomal recessive generalized dystrophic epidermolysis bullosa, intermediate form (ORPHA:89842, very frequent); Localized dystrophic epidermolysis bullosa, pretibial form (ORPHA:79410, frequent)
- CPOX (coproporphyrinogen oxidase): Hereditary coproporphyria (ORPHA:79273, frequent)
- EPHB4 (EPH receptor B4): Meige disease (ORPHA:90186, frequent)
- ERCC6 (ERCC excision repair 6, chromatin remodeling factor): Cockayne syndrome type 2 (OMIM:133540)
- ERCC8 (ERCC excision repair 8, CSA ubiquitin ligase complex subunit): Cockayne syndrome type 1 (OMIM:216400)
- FERMT1 (FERM domain containing kindlin 1): Kindler epidermolysis bullosa (ORPHA:2908, occasional)
- IPO8 (importin 8): Loeys-Dietz syndrome (ORPHA:60030, frequent)
- ITGB4 (integrin subunit beta 4): Localized junctional epidermolysis bullosa (ORPHA:251393, very rare)
- LSS (lanosterol synthase): Autosomal recessive palmoplantar keratoderma and congenital alopecia (ORPHA:1366, very frequent)
- NCSTN (nicastrin): acne inversa, familial, 1 (OMIM:142690)
- NTRK1 (neurotrophic receptor tyrosine kinase 1): Hereditary sensory and autonomic neuropathy type 4 (ORPHA:642, frequent)
- OCRL (OCRL inositol polyphosphate-5-phosphatase): Oculocerebrorenal syndrome of Lowe (ORPHA:534, occasional)
- PORCN (porcupine O-acyltransferase): Focal dermal hypoplasia (ORPHA:2092, occasional)
- SMAD2 (SMAD family member 2): Loeys-Dietz syndrome (ORPHA:60030, frequent)
- SMAD3 (SMAD family member 3): Aneurysm-osteoarthritis syndrome (ORPHA:284984, frequent); Loeys-Dietz syndrome (ORPHA:60030, frequent)
- TFAP2A (transcription factor AP-2 alpha): branchiooculofacial syndrome (OMIM:113620); Branchio-oculo-facial syndrome (ORPHA:1297, very frequent)
- TGFB2 (transforming growth factor beta 2): Loeys-Dietz syndrome (ORPHA:60030, frequent)
- TGFB3 (transforming growth factor beta 3): Loeys-Dietz syndrome (ORPHA:60030, frequent)
- TGFBR1 (transforming growth factor beta receptor 1): Loeys-Dietz syndrome (ORPHA:60030, frequent)
- TGFBR2 (transforming growth factor beta receptor 2): Loeys-Dietz syndrome (ORPHA:60030, frequent)
- UROS (uroporphyrinogen III synthase): congenital erythropoietic porphyria (OMIM:263700)
- ZNF469 (zinc finger protein 469): brittle cornea syndrome 1 (OMIM:229200)

Further genes annotated to more specific terms (60):
RHOA CTSC UROD PLEC LEMD3 NIPAL4 PDGFRB FKBP14 COL5A1 COL6A3 SLC39A13 EBP MMP1 C1R MBTPS2 COL1A2 ABCA12 LRP1 LAMB3 DSE ALOXE3 COL1A1 NOTCH3 ADA2 SDR9C7
APC PLOD1 THBS2 COL5A2 LAMC2 GJB2 NSDHL GJB6 COL6A1 CHST14 CARMIL2 CYP4F22 B3GALT6 GATA1 LIPN COL6A2 SULT2B1 EP300 ASPRV1 KRT14 FLNA CLDN1 MAP3K7 ADAMTSL2 LAMA3
TGM1 KDF1 ITGA6 KRT5 NLRP1 SAT1 ADAMTS2 CREBBP COL12A1 ALOX12B
